Organism: Homo sapiens
Source: Harmonizome dataset PFOCR Pathway Figure Associations 2023
Set type: pathway

Genes (10):
- AREG (amphiregulin)
- CCL20 (C-C motif chemokine ligand 20)
- EGFR (epidermal growth factor receptor)
- IL1B (interleukin 1 beta)
- INHBA (inhibin subunit beta A)
- MMP9 (matrix metallopeptidase 9)
- MYC (MYC proto-oncogene, bHLH transcription factor)
- POSTN (periostin)
- SERPINA3 (serpin family A member 3)
- SPHK1 (sphingosine kinase 1)

Set: PMC3095999__F2
Literature-based connections among genes in altered modules of head and neck squamous cell carcinoma (HNSCC) (Pathway Figure Optical Character Recognition, )
Study: PMC3095999
Link: https://pfocr.wikipathways.org/figures/PMC3095999__F2.html
